Organism: Homo sapiens
Source: Harmonizome dataset GeneRIF Biological Term Annotations
Set type: biological term
Association: gene-biological term associations from literature-supported statements describing functions of genes
Measurement: association by literature curation

Genes (20):
ADAM17, ASB3, BIRC2, CASP8, FOXO3, LOX, LTA, MAP3K5, NFKB2, RIPK1, SELL, SMAD7, SMURF2, STAT3, TNC, TNF, TNFRSF19, TNFRSF1A, TNFRSF1B, TRAF2

Gene set: tnfr2
